GO term: interleukin-28 receptor binding
Species: Sus scrofa
Database: Gene Ontology annotations
Description: Binding to an interleukin-28 receptor.
Identifier: GO:0032003
Parent terms: is a cytokine receptor binding
Aspect: molecular function
Evidence codes: IEA electronic annotation

Genes annotated directly (1):
- IL29 (interleukin 29 (interferon, lambda 1)): enables, IEA
